# actin polymerization or depolymerization

Organism: Macaca mulatta
Source: Gene Ontology annotations
Aspect: biological process
Evidence codes: IBA biological aspect of ancestor; IEA electronic annotation

Assembly or disassembly of actin filaments by the addition or removal of actin monomers from a filament.

Genes annotated directly (2):
- EVL (Enah/Vasp-like): involved in, IBA; IEA
- VASP (vasodilator stimulated phosphoprotein): involved in, IEA; IBA

Genes annotated directly: involved in, IEA (4):
- CFL1 (cofilin 1)
- CFL2 (cofilin 2)
- DSTN (destrin, actin depolymerizing factor)
- GHSR (growth hormone secretagogue receptor)

Genes annotated directly: involved in, IBA (9):
- SCIN (scinderin)
- GSN (gelsolin)
- VILL (villin like)
- CAPG (capping actin protein, gelsolin like)
- AVIL (advillin)
- VIL1 (villin 1)
- FLII (FLII actin remodeling protein)
- LOC695267 (supervillin)
- ENAH (ENAH actin regulator)

Further genes annotated to more specific terms (27):
AIF1, ANG, ARPC2, ARPC4, CATIP, COBL, CORO7, DEF6, DIAPH1, DIAPH2, DIAPH3, FAM107A, FHDC1, LMOD2, MICAL1, MICAL2, MICAL3, MSRB2, TLR9, TTC17, TTLL3, TWF1, WAS, WASHC3, WASHC5,
WASL, WDR1

Identifier: GO:0008154
Parent terms: is a actin filament organization
Child terms with annotated genes: actin filament polymerization (23); actin filament depolymerization (11)
